Organism: Homo sapiens
Source: Harmonizome dataset PFOCR Pathway Figure Associations 2024
Set type: pathway
Association: protein-pathway associations extracted from figures in published literature
Measurement: association by literature curation

Genes (9):
ABCB5, AR, ASIP, DCT, HOXA9, HOXD12, KLRB1, KLRK1, STX17

Gene list: PMC3114846__F5
Gene-Disease Network Analysis Reveals Functional Modules in Mendelian, Complex and Environmental Diseases (Pathway Figure Optical Character Recognition, )
Study: PMC3114846
Link: https://pfocr.wikipathways.org/figures/PMC3114846__F5.html
